Organism: Mus musculus
Source: Gene Ontology annotations
Aspect: biological process
Evidence codes: IEA electronic annotation; ISO sequence orthology

Genes annotated directly (1):
- Slit2 (slit guidance ligand 2): involved in, IEA; ISO

GO term: induction of negative chemotaxis
Any process that initiates the directed movement of a motile cell or organism towards a lower concentration in a concentration gradient of a specific chemical.
Identifier: GO:0050929
Parent terms: is a positive regulation of negative chemotaxis
